# hydrolase activity, acting on carbon-nitrogen (but not peptide) bonds

Organism: Sus scrofa
Source: Gene Ontology annotations
Aspect: molecular function
Evidence codes: IEA electronic annotation

Catalysis of the hydrolysis of any carbon-nitrogen bond, C-N, with the exception of peptide bonds.

Genes annotated directly: enables, IEA (12):
- CAD (carbamoyl-phosphate synthetase 2, aspartate transcarbamylase, and dihydroorotase)
- AMDHD1 (amidohydrolase domain containing 1)
- DPYSL4 (dihydropyrimidinase like 4)
- DPYSL2 (dihydropyrimidinase like 2)
- LOC100623616 (arylacetamide deacetylase)
- GDA (guanine deaminase)
- DPYS (dihydropyrimidinase)
- AMDHD2 (amidohydrolase domain containing 2)
- CRMP1 (collapsin response mediator protein 1)
- NAAA (N-acylethanolamine acid amidase)
- DPYSL5 (dihydropyrimidinase like 5)
- DPYSL3 (dihydropyrimidinase like 3)

Further genes annotated to more specific terms (103):
- A0A287A3I4
- A0A287BJI5
- A0A8D1IP51
- A0A8W4FF48
- ACER1 (alkaline ceramidase 1)
- ACER2 (alkaline ceramidase 2)
- ACER3 (alkaline ceramidase 3)
- ACR (acrosin)
- ACY1 (aminoacylase 1)
- ADA (adenosine deaminase)
- ADA2 (adenosine deaminase 2)
- ADAD1 (adenosine deaminase domain containing 1)
- ADAD2 (adenosine deaminase domain containing 2)
- ADAR (adenosine deaminase RNA specific)
- ADARB1 (adenosine deaminase RNA specific B1)
- ADARB2 (adenosine deaminase RNA specific B2 (inactive))
- ADAT1 (adenosine deaminase tRNA specific 1)
- ADAT2 (adenosine deaminase tRNA specific 2)
- AFMID (arylformamidase)
- AGA (aspartylglucosaminidase)
- AGMAT (agmatinase (putative))
- AICDA (activation induced cytidine deaminase)
- AMPD1 (adenosine monophosphate deaminase 1)
- AMPD2 (adenosine monophosphate deaminase 2)
- AMPD3 (adenosine monophosphate deaminase 3)
- APOBEC1 (apolipoprotein B mRNA editing enzyme catalytic subunit 1)
- APOBEC2 (apolipoprotein B mRNA editing enzyme catalytic subunit 2)
- ARG1 (arginase 1)
- ARG2 (arginase 2)
- ASAH1 (N-acylsphingosine amidohydrolase 1)
- ASAH2 (N-acylsphingosine amidohydrolase 2)
- ASPA (aspartoacylase)
- ASPG (asparaginase)
- ASRGL1 (asparaginase and isoaspartyl peptidase 1)
- ATIC (5-aminoimidazole-4-carboxamide ribonucleotide formyltransferase/IMP cyclohydrolase)
- BTD (biotinidase)
- CAT (catalase)
- CDA (cytidine deaminase)
- CDADC1 (cytidine and dCMP deaminase domain containing 1)
- CTPS1 (CTP synthase 1)
- DCLRE1A (DNA cross-link repair 1A)
- DCLRE1B (DNA cross-link repair 1B)
- DCTD (dCMP deaminase)
- DDAH1 (dimethylarginine dimethylaminohydrolase 1)
- DPEP1 (dipeptidase 1)
- DPEP2 (dipeptidase 2)
- DPEP3 (dipeptidase 3)
- F1S6P3
- FAAH (fatty acid amide hydrolase)
- GCH1 (GTP cyclohydrolase 1)
- GLS (glutaminase)
- GLS2 (glutaminase 2)
- GNPDA1 (glucosamine-6-phosphate deaminase 1)
- GNPDA2 (glucosamine-6-phosphate deaminase 2)
- HDAC1 (histone deacetylase 1)
- HDAC11 (histone deacetylase 11)
- HDAC2 (histone deacetylase 2)
- HDAC3 (histone deacetylase 3)
- HDAC4 (histone deacetylase 4)
- HDAC5 (histone deacetylase 5)
- HDAC6 (histone deacetylase 6)
- HDAC7 (histone deacetylase 7)
- HDAC8 (histone deacetylase 8)
- HDAC9 (histone deacetylase 9)
- HINT1 (histidine triad nucleotide binding protein 1)
- HINT3 (histidine triad nucleotide binding protein 3)
- LACC1 (laccase domain containing 1)
- LOC100519130 (N-fatty-acyl-amino acid synthase/hydrolase PM20D1)
- MAPDA (N6-Methyl-AMP deaminase)
- MBLAC2 (metallo-beta-lactamase domain containing 2)
- MTHFD1 (methylenetetrahydrofolate dehydrogenase, cyclohydrolase and formyltetrahydrofolate synthetase 1)
- MTHFD2 (methylenetetrahydrofolate dehydrogenase (NADP+ dependent) 2, methenyltetrahydrofolate cyclohydrolase)
- MTHFD2L (methylenetetrahydrofolate dehydrogenase (NADP+ dependent) 2 like)
- NADSYN1 (NAD synthetase 1)
- NDST2 (N-deacetylase and N-sulfotransferase 2)
- NDST4 (N-deacetylase and N-sulfotransferase 4)
- NGLY1 (N-glycanase 1)
- NIT1 (nitrilase 1)
- NIT2 (nitrilase family member 2)
- NTAN1 (N-terminal asparagine amidase)
- NTAQ1 (N-terminal glutamine amidase 1)
- OPLAH (5-oxoprolinase, ATP-hydrolysing)
- PADI1 (peptidyl arginine deiminase 1)
- PADI2 (peptidyl arginine deiminase 2)
- PADI3 (peptidyl arginine deiminase 3)
- PADI4 (peptidyl arginine deiminase 4)
- PARK7 (Parkinsonism associated deglycase)
- PDF (peptide deformylase, mitochondrial)
- PGLYRP1 (peptidoglycan recognition protein 1)
- PGLYRP2 (peptidoglycan recognition protein 2)
- PGLYRP3 (peptidoglycan recognition protein 3)
- PGLYRP4 (peptidoglycan recognition protein 4)
- PIGL (phosphatidylinositol glycan anchor biosynthesis class L)
- PM20D1 (peptidase M20 domain containing 1)
- RIDA (reactive intermediate imine deaminase A homolog)
- SIRT2 (sirtuin 2)
- SIRT4 (sirtuin 4)
- SIRT5 (sirtuin 5)
- TGM2 (transglutaminase 2)
- UPB1 (beta-ureidopropionase 1)
- VNN1 (vanin 1)
- VNN3 (vanin 3)
- ZBP1 (Z-DNA binding protein 1)

Identifier: GO:0016810
Parent terms: is a hydrolase activity
Child terms with annotated genes: hydrolase activity, acting on carbon-nitrogen (but not peptide) bonds, in linear amides (60); hydrolase activity, acting on carbon-nitrogen (but not peptide) bonds, in cyclic amides (13); hydrolase activity, acting on carbon-nitrogen (but not peptide) bonds, in linear amidines (8); hydrolase activity, acting on carbon-nitrogen (but not peptide) bonds, in cyclic amidines (28); deaminase activity (27)
